Organism: Homo sapiens
Source: Gene Ontology annotations
Aspect: molecular function
Evidence codes: IBA biological aspect of ancestor; IDA direct assay; IEA electronic annotation; ISS sequence or structural similarity

Genes annotated directly (14):
- UQCC3 (ubiquinol-cytochrome c reductase complex assembly factor 3): enables, IDA PMID:25605331
- MME (membrane metalloendopeptidase): enables, IDA PMID:22183801
- RPE65 (retinoid isomerohydrolase RPE65): enables, ISS
- GSDMD (gasdermin D): enables, ISS; IEA
- ATP8B1 (ATPase phospholipid transporting 8B1): enables, IEA
- NME4 (NME/NM23 nucleoside diphosphate kinase 4): enables, IDA (has input cardiolipin; part of lipid transport) PMID:23150663
- GSDMB (gasdermin B): enables, IDA PMID:34022140
- GSDME (gasdermin E): enables, IDA PMID:28459430; IEA
- UCP1 (uncoupling protein 1): enables, ISS
- OPA1 (OPA1 mitochondrial dynamin like GTPase): enables, IDA PMID:20185555; IDA PMID:28628083; IDA PMID:32228866; IDA PMID:37612504; 1 more
- STOML2 (stomatin like 2): enables, IDA PMID:21746876
- PLEKHN1 (pleckstrin homology domain containing N1): enables, IDA PMID:18191643; IEA; IBA
- IRGM (immunity related GTPase M): enables, IDA PMID:21102437
- SPATA18 (spermatogenesis associated 18): enables, IDA PMID:38322995

GO term: cardiolipin binding
Binding to cardiolipin.
Identifier: GO:1901612
Parent terms: is a phosphatidylglycerol binding
